GO term: tubulin-glutamic acid ligase activity
Species: Danio rerio
Database: Gene Ontology annotations
Description: Catalysis of the posttranslational transfer of one or more glutamate residues to the gamma-carboxyl group(s) of one or more specific glutamate residues on a tubulin molecule.
Identifier: GO:0070740
Synonyms: tubulin glutamylase activity; tubulin-glutamate ligase activity
Parent terms: is a protein-glutamic acid ligase activity
Aspect: molecular function
Evidence codes: IBA biological aspect of ancestor; IEA electronic annotation; IMP mutant phenotype; ISS sequence or structural similarity

Genes annotated directly (6):
- ttll1 (tubulin tyrosine ligase-like family, member 1): enables, IBA; IEA
- ttll4 (tubulin tyrosine ligase-like family, member 4): enables, IBA
- cep41 (centrosomal protein 41): enables, IMP PMID:22246503
- ttll6 (tubulin tyrosine ligase-like family, member 6): enables, IMP PMID:21262966; ISS; IBA
- tpgs1 (tubulin polyglutamylase complex subunit 1): enables, IBA
- ttll9 (tubulin tyrosine ligase-like family, member 9): enables, IBA
